# PBX1 (PBX homeobox 1)

Organism: Homo sapiens
Source: ChEA3, GTEx co-expression library
Content: the 300 genes whose expression follows the factor's most closely across GTEx samples

Co-expressed genes (299):
DENND2B, MEIS1, MYLK, ROR2, GPR161, PGM5, MRGPRF, KCNMA1, ATP2B4, KANK2, TGFB1I1, PDZRN3, KLHL23, PARVA, DCHS1, HOXA11, TBC1D1, BAG2, KLHL13, PALLD, FOXP2, TMEM200B, PRICKLE2, BCL9, RNF150,
NRP2, FBXL22, KCNMB1, ANGPTL1, FRMD6-AS2, STON1, MEIS2, ILK, PPP1R12A, LINC01798, RAB23, ANTXR2, BNC2, MAMDC2, CACNA1H, VEZF1, HAND2-AS1, CNN1, SCMH1, GJC1, CSRP1, EMILIN1, SRF, PPP1R12B, ZNF503,
TNRC18, SLMAP, BMPR1A, TOR1AIP1, CALD1, TSHZ3, ADAMTS19, TCEAL1, METTL24, SMTN, CC2D2A, SPOP, SSC5D, MYH11, HOXD10, EML1, VCL, SYNM, HAND2, FERMT2, DPYSL3, PDLIM7, KCNQ4, SIX5, MSRB3,
SUPT20HL1, TEAD3, HOXD11, SVIL, TSPAN2, MITF, SETD1B, THUMPD1, CHMP3, IL17RD, TCEAL4, ADAMTS19-AS1, RAMP1, RERG, ARHGEF25, COL6A1, WWTR1, FZD7, TTC23, DIP2C, SELENOM, BOC, GLI3, LPP, NXN,
LIMS2, PTGFRN, MRGPRF-AS1, CTF1, SETBP1, ABL1, LMOD1, PRUNE2, TACR2, CACNA1C, KLHL42, ADAM33, RBPMS, ACTG2, ADH5, SYDE2, MYOCD, ZEB1, FAM20B, ZBTB4, SYNPO2, NT5DC3, DIXDC1, TCF23, PTBP2,
LINC01797, HOXA10, ZNF280D, SMAD4, HECTD2, TES, ZMYND11, TTC28, MYL6, SEMA3A, SORBS1, JPH2, GAS1RR, SMARCE1, C1GALT1C1L, CHRM3, MYL9, DHX35, MANBAL, ZFTA, PGR, PLA2G2C, UBE2Q2, HCG11, RSPO1,
LRCH2, ACTN1, KAT6B, BBS1, FBXL7, ANKFY1, SPEG, HOXD9, DCP1B, PRDM11, RSPO3, PDE5A, CUX1, RAI2, EPHA7, MAP3K20, NFATC4, HOXD4, HOXD3, TMEM252, GPC4, SAXO6, TAF9B, JMY, RAP2C-AS1,
MXRA7, GPR21, AFAP1, PCMTD1, ESR1, COL4A5, PPP1CB, ARMCX1, DVL3, EBF4, SH3BGRL, LINC01278, JAZF1, RYK, ITGA1, ZC4H2, RERE, LRP6, PGM5-AS1, FOXF1, ARMC9, ANO6, SMC2-DT, FBXO30, CZIB,
LINC01799, ZNF354C, TPM1, GUCY1A1, CUEDC1, DDR2, NEK9, FOXF2, RPRD2, ISLR, FOXP1, LZTS2, NFIC, C6orf89, RBFOX2, LSM11, TRMT61A, DORIP1, BRD3, ADAMTS9-AS1, EMX2, FENDRR, SERTAD4-AS1, COL5A1, ZBTB8A,
ZNF639, SHISAL1, RAB11FIP2, CBY1, RAP1A, DMPK, MYADM, PTMS, SUPT20HL2, HTR2B, NIBAN1, CCDC102A, CACNB2, ZFX, IPO8, ATL2, SAP30L, KITLG, WLS, ADGRA2, MEIS1-AS2, CAMK2G, DES, CCDC9B, BCHE,
LRIG1, TEAD2, HOXA4, CORO1C, SULF2, SETMAR, MARVELD1, KATNAL1, TSPYL3, CRTAP, IRAG1, FAM138B, C10orf143, DTWD1, COL6A2, TTC28-AS1, FLNA, BTC, MBD5, TBC1D19, HOXA3, TLN1, KCNMA1-AS1, GLI2, CD27-AS1,
SEMA3C, TNS1, NME4, GAS1, PCDHB12, PCDHGB7, KIF7, CBX7, GTF2IRD2B, PTGIS, TMEM245, ARPC5L, SPART, HOXA2, COL4A6, GATAD2A, GTF2IRD2, SEMA3E, GLP2R, RAB34, ENAH, SLITRK3, RARB, SYDE1
